Organism: Gallus gallus
Source: miEAA, miRBase Seed family mature

microRNAs (1):
gga-miR-1735

microRNA set: GGGGCUU
